Disease: Alpha delta granule deficiency
Species: Homo sapiens
Database: Orphanet rare diseases and associated genes
Description: A rare hemorrhagic disorder due to a constitutional platelet anomaly characterized by moderate to severe deficiency in both platelet alpha-granules and dense bodies, resulting in impaired platelet function and decreased aggregation responses. Patients present increased bleeding tendency with symptoms like easy bruising, or menorrhagia.
Identifier: ORPHA:734
Parent terms: is a Syndromic constitutional thrombocytopenia

Associated genes (1):
- GFI1B (growth factor independent 1B transcriptional repressor): disease-causing germline mutation(s), PMID:28041820
